Organism: Canis lupus familiaris
Source: Gene Ontology annotations
Aspect: biological process
Evidence codes: IEA electronic annotation

Genes annotated directly (1):
- PAFAH1B1 (platelet activating factor acetylhydrolase 1b regulatory subunit 1): involved in, IEA

GO term: microtubule sliding
The movement of one microtubule along another microtubule.
Identifier: GO:0051012
Synonyms: microtubule translocation
Parent terms: is a microtubule-based movement
